# AZD-1152HQPA

Organism: Homo sapiens
Source: DSigDB
Evidence: kinase inhibitor profiling, Kinome Scan panel

Targets (22):
- ABL1 (ABL proto-oncogene 1, non-receptor tyrosine kinase): Kd 860.0 nM
- AURKA (aurora kinase A): Kd 400.0 nM
- AURKB (aurora kinase B): Kd 4.6 nM
- AURKC (aurora kinase C): Kd 4.4 nM
- AXL (AXL receptor tyrosine kinase): Kd 390.0 nM
- CDK11A (cyclin dependent kinase 11A): Kd 1000.0 nM
- EGFR (epidermal growth factor receptor): Kd 450.0 nM; Kd 510.0 nM; Kd 120.0 nM; Kd 980.0 nM
- EPHB6 (EPH receptor B6): Kd 50.0 nM
- ERBB4 (erb-b2 receptor tyrosine kinase 4): Kd 470.0 nM
- FLT1 (fms related receptor tyrosine kinase 1): Kd 110.0 nM
- FLT3 (fms related receptor tyrosine kinase 3): Kd 140.0 nM; Kd 670.0 nM; Kd 130.0 nM; Kd 43.0 nM
- HIPK4 (homeodomain interacting protein kinase 4): Kd 97.0 nM
- KDR (kinase insert domain receptor): Kd 500.0 nM
- KIT (KIT proto-oncogene, receptor tyrosine kinase): Kd 34.0 nM; Kd 600.0 nM; Kd 15.0 nM; Kd 17.0 nM
- LCK (LCK proto-oncogene, Src family tyrosine kinase): Kd 380.0 nM
- MAP2K5 (mitogen-activated protein kinase kinase 5): Kd 2.8 nM
- MAP3K7 (mitogen-activated protein kinase kinase kinase 7): Kd 650.0 nM
- MAP4K5 (mitogen-activated protein kinase kinase kinase kinase 5): Kd 160.0 nM
- PDGFRA (platelet derived growth factor receptor alpha): Kd 38.0 nM
- PDGFRB (platelet derived growth factor receptor beta): Kd 41.0 nM
- RET (ret proto-oncogene): Kd 240.0 nM; Kd 80.0 nM; Kd 140.0 nM; Kd 120.0 nM
- TIE1 (tyrosine kinase with immunoglobulin like and EGF like domains 1): Kd 350.0 nM
